Disease: lissencephaly 3
Species: Saccharomyces cerevisiae S288C
Database: Alliance of Genome Resources disease annotations
Description: A lissencephaly characterized by brain malformations, microcephaly, developmental delay and epilepsy that has material basis in heterozygous mutation in the TUBA1A gene on chromosome 12q13.12.
Identifier: DOID:0112232
Synonyms: LIS3; LISSENCEPHALY DUE TO TUBA1A MUTATION; LISSENCEPHALY TYPE 3; TUBA1A-ASSOCIATED TUBULINOPATHY; TUBA1A-RELATED CONDITION; TUBULINOPATHY-ASSOCIATED DYSGYRIA
Parent terms: is a lissencephaly; is a autosomal dominant disease; is a intellectual disability; is a microcephaly
Evidence codes: IEA electronic annotation; IMP mutant phenotype; ISS sequence or structural similarity

Associated genes (2):
- TUB1 (alpha-tubulin TUB1): implicated, IMP PMID:31574570; IMP PMID:35511030; ISS based on TUBA1A (Hsa) PMID:31574570; 1 more | implicated via orthology, IEA based on TUBA1A (Hsa)
- TUB3 (alpha-tubulin TUB3): implicated via orthology, IEA based on TUBA1A (Hsa)
